Relations of Homo sapiens EVL in curated interaction databases, through Pathway Commons

EVL interacts with ABI3 (IntAct/BioGRID) [PMID 25416956, 29892012, 32296183]; ABL1 (BioGRID) [PMID 10945997]; ACTG1 (BioGRID) [PMID 35271311]; APBB1 (BioGRID) [PMID 10945997, 16055720]; APBB1IP (BIND) [PMID 15469846]; ATG16L1 (BioGRID) [PMID 30196744]; ATXN2L (BIND) [PMID 15656790]; BAG3 (BioGRID) [PMID 23824909]; BAIAP2 (IntAct) [PMID 24076653]; CDK7 (BioGRID) [PMID 33961781]; CFTR (IntAct) [PMID 35156780]; DDX49 (IntAct/BioGRID) [PMID 28514442, 33961781]; DNM2 (IntAct) [PMID 32814053]; DNMBP (BioGRID) [PMID 14506234]; ENAH (IntAct/BioGRID) [PMID 21398369, 26344197, 28514442, 33961781]; ENDOG (IntAct/BioGRID) [PMID 28514442, 33961781]; EPS8L2 (BioGRID) [PMID 35831314]; ETFRF1 (IntAct/BioGRID) [PMID 28514442, 33961781]; EXD2 (IntAct/BioGRID) [PMID 28514442, 33961781]; FBLIM1 (IntAct/BioGRID) [PMID 28514442, 33961781]; FXR1 (IntAct/BioGRID) [PMID 21653829]; FXR2 (IntAct/BioGRID) [PMID 21653829]; FYB1 (IntAct) [PMID 10747096, 19798671]; GDAP1 (IntAct) [PMID 32814053]; HCK (IntAct) [PMID 12029088].
EVL interacts with HNRNPL (BioGRID) [PMID 28611215]; HTT (IntAct/BioGRID) [PMID 23275563, 32814053]; LETMD1 (IntAct/BioGRID) [PMID 28514442, 33961781]; LYN (BioGRID) [PMID 10945997]; MRFAP1 (BioGRID) [PMID 33961781]; MYO6 (BioGRID) [PMID 35831314]; NAP1L5 (IntAct/BioGRID) [PMID 26186194, 28514442, 33961781]; NECTIN4 (IntAct/BioGRID) [PMID 26186194, 28514442, 33961781]; NHLRC2 (BioGRID) [PMID 30397336]; NHSL3 (BioGRID) [PMID 33961781]; PFN1 (BioGRID) [PMID 34079125, 35271311]; PFN2 (BioGRID) [PMID 10945997, 33961781]; PLEKHH2 (BioGRID) [PMID 33961781]; POT1 (IntAct/BioGRID) [PMID 21044950]; PRPF40A (BioGRID) [PMID 16055720]; RABIF (BioGRID) [PMID 35831314]; RAD21 (BioGRID) [PMID 22145905]; RAD51 (IntAct/BioGRID) [PMID 19725871, 21398369]; RPL23 (IntAct/BioGRID) [PMID 28514442, 33961781]; RPS23 (BioGRID) [PMID 35831314]; SEMA6A (BioGRID) [PMID 10993894]; SH3RF1 (BioGRID) [PMID 32296183]; SPTA1 (IntAct) [PMID 16336193]; SPTAN1 (BIND/IntAct/BioGRID) [PMID 15656790, 16336193]; SRC (BioGRID) [PMID 10945997].
EVL interacts with TACC3 (IntAct/BioGRID) [PMID 28514442, 33961781]; TCERG1 (BioGRID) [PMID 16055720]; TERF1 (IntAct/BioGRID) [PMID 21044950]; TES (BIND/BioGRID) [PMID 15656790]; TOR1A (IntAct) [PMID 32814053]; TP53 (IntAct/BioGRID) [PMID 34591612]; TRAF7 (IntAct/BioGRID) [PMID 28514442, 33961781]; TRIM9 (IntAct/BioGRID) [PMID 25416956, 32296183]; TRMT61A (IntAct/BioGRID) [PMID 28514442, 33961781]; U2AF2 (BioGRID) [PMID 26641092]; UBP1 (IntAct/BioGRID) [PMID 28514442, 33961781]; UCHL1 (IntAct) [PMID 32814053]; UTP4 (BioGRID) [PMID 33961781]; VASP (IntAct/BioGRID) [PMID 21398369, 26186194, 26344197, 28514442, 33961781, 34079125 and 1 more]; WASF2 (IntAct/BioGRID) [PMID 28514442]; WFS1 (IntAct) [PMID 32814053]; XIRP1 (BioGRID) [PMID 16631741]; XPO1 (BioGRID) [PMID 26673895]; ZDHHC17 (IntAct/BioGRID) [PMID 24705354]; ZNF655 (IntAct/BioGRID) [PMID 32296183]; ZYX (IntAct/BioGRID) [PMID 28514442, 32296183, 33961781, 34079125].